Organism: Drosophila melanogaster
Source: FlyEnrichr library GO Cellular Component 2018
Set type: genes annotated to a Gene Ontology cellular component

Genes (12):
- Ir25a (Ionotropic receptor 25a)
- Ir75a (Ionotropic receptor 75a)
- Ir31a (Ionotropic receptor 31a)
- GluRIB (Glutamate receptor IB)
- stg1 (stargazin-like protein)
- Ir76b (Ionotropic receptor 76b)
- GluRIA (Glutamate receptor IA)
- Ir75c (Ionotropic receptor 75c)
- Ir75d (Ionotropic receptor 75d)
- Ir8a (Ionotropic receptor 8a)
- Ir84a (Ionotropic receptor 84a)
- Ir64a (Ionotropic receptor 64a)

Set: AMPA glutamate receptor complex (GO:0032281)
